Organism: Homo sapiens
Source: Harmonizome dataset HMDB Metabolites of Enzymes
Set type: metabolite
Association: protein-metabolite associations by manual literature curation
Measurement: association by literature curation

Genes (34):
- APOA4 (apolipoprotein A4)
- DGAT1 (diacylglycerol O-acyltransferase 1)
- PNLIPRP2 (pancreatic lipase related protein 2 (gene/pseudogene))
- PNPLA4 (patatin like domain 4, phospholipase and triacylglycerol lipase)
- LIPF (lipase F, gastric type)
- APOA1 (apolipoprotein A1)
- MTTP (microsomal triglyceride transfer protein)
- CETP (cholesteryl ester transfer protein)
- LIPG (lipase G, endothelial type)
- P4HB (prolyl 4-hydroxylase subunit beta)
- LIPA (lipase A, lysosomal acid type)
- CPT2 (carnitine palmitoyltransferase 2)
- CEL (carboxyl ester lipase)
- MGLL (monoglyceride lipase)
- LPL (lipoprotein lipase)
- LIPC (lipase C, hepatic type)
- MOGAT1 (monoacylglycerol O-acyltransferase 1)
- PNPLA3 (patatin like domain 3, 1-acylglycerol-3-phosphate O-acyltransferase)
- CES1 (carboxylesterase 1)
- PNLIPRP1 (pancreatic lipase related protein 1)
- PLB1 (phospholipase B1)
- CPT1B (carnitine palmitoyltransferase 1B)
- PNLIP (pancreatic lipase)
- APOA5 (apolipoprotein A5)
- APOC3 (apolipoprotein C3)
- CPT1A (carnitine palmitoyltransferase 1A)
- DGAT2 (diacylglycerol O-acyltransferase 2)
- MOGAT3 (monoacylglycerol O-acyltransferase 3)
- APOB (apolipoprotein B)
- LIPE (lipase E, hormone sensitive type)
- SLC27A1 (solute carrier family 27 member 1)
- CD36 (CD36 molecule (CD36 blood group))
- APOE (apolipoprotein E)
- MOGAT2 (monoacylglycerol O-acyltransferase 2)

Gene set: TG(22:1(13Z)/22:4(7Z,10Z,13Z,16Z)/18:2(9Z,12Z))
Link: http://www.hmdb.ca/metabolites/HMDB51767
